metabolic process
Candida dubliniensis CD36, Gene Ontology annotations

A cellular process consisting of the biochemical pathways by which a living organism transforms chemical substances. This includes including anabolism (biosynthetic process) and catabolism (catabolic process). Metabolic processes includes the transformation of small molecules, as well  macromolecular processes such as DNA repair and replication, protein synthesis and degradation.

Identifier: GO:0008152
Synonyms: metabolism
Parent terms: is a cellular process
Child terms with annotated genes: allantoin metabolic process (1); aldehyde metabolic process (7); generation of precursor metabolites and energy (37); translational initiation (19); modified amino acid metabolic process (11); sulfur compound metabolic process (36); phosphorus metabolic process (115); phosphate-containing compound metabolic process (116); catabolic process (145); biosynthetic process (834); deoxyribonucleotide metabolic process (1); amine metabolic process (5); phenol-containing compound metabolic process (3); secondary metabolic process (1); methylation (21); tetrapyrrole metabolic process (10); ketone metabolic process (3); indole-containing compound metabolic process (2); pigment metabolic process (4); hormone metabolic process (1); pteridine-containing compound metabolic process (7); flavin-containing compound metabolic process (1); macromolecule metabolic process (1054); primary metabolic process (1363); small molecule metabolic process (191); demethylation (1); purine-containing compound metabolic process (52); pyridine-containing compound metabolic process (21); pyrimidine-containing compound metabolic process (14); reactive oxygen species metabolic process (14); prenylation (2); carbohydrate derivative metabolic process (100)
Aspect: biological process
Further genes annotated only to more specific terms: 1518
Evidence codes: IEA electronic annotation

Genes annotated directly: acts upstream of or within, IEA (10):
NIT3, CD36_41720, CD36_18390, DCG1, GLT1, URA2, GLN1, CD36_16380, CPA2, NIT2
